Organism: Homo sapiens
Source: Enrichr library Rummagene transcription factors
Set type: gene sets mined from supplementary tables of open-access papers
Resource: https://rummagene.com/

Genes (12):
- GRIA3 (glutamate ionotropic receptor AMPA type subunit 3)
- ADORA2B (adenosine A2b receptor)
- ITGA6 (integrin subunit alpha 6)
- GNAI3 (G protein subunit alpha i3)
- CTRB1 (chymotrypsinogen B1)
- GALNT16 (polypeptide N-acetylgalactosaminyltransferase 16)
- COL6A3 (collagen type VI alpha 3 chain)
- CHRNB1 (cholinergic receptor nicotinic beta 1 subunit)
- GRM5 (glutamate metabotropic receptor 5)
- EFNA2 (ephrin A2)
- CTRB2 (chymotrypsinogen B2)
- ADRA1A (adrenoceptor alpha 1A)

Gene list: PMC3102637-1471-2105-12-99-S2.XLSX-11 Sigpathways In AA P 0 001-Unnamed 23 TEAD1
Study: PMC3102637
